GO term: A axonemal microtubule
Species: Mus musculus
Database: Gene Ontology annotations
Description: A complete microtubule with 13 protofilaments that fuses with an incomplete microtubule called B tubule (containing 10 protofilaments only) to form an axonemal outer doublet. Inner and outer dynein arms, as well as the radial spoke, are attached to the A tubule.
Identifier: GO:0097649
Parent terms: is a axonemal microtubule; part of axonemal doublet microtubule
Child terms with annotated genes: axonemal A tubule inner sheath (33); axonemal B tubule inner sheath (13)
Aspect: cellular component
Evidence codes: IEA electronic annotation; ISS sequence or structural similarity

Genes annotated directly (2):
- Cfap206 (cilia and flagella associated protein 206): colocalizes with, ISS
- Tektl1 (tektin like 1): located in, IEA

Further genes annotated to more specific terms (45):
Ribc1, Enkur, Mns1, Pacrg, Cfap161, Cfap141, Dusp21, Pierce2, Cfap53, Spmip8, Cfap210, Spmip11, Cfap90, Saxo4, Cfap20, Tektip1, Cfap77, Spmip6, Cfap276, Cfap45, Cimip2a, Spmip10, Spag8, Cfap107, Cfap95,
Efhc2, Tekt1, Spmip5, Cfap144, Efhb, Cfap126, Tekt3, Efcab6, Cfap68, Tekt2, Efhc1, Ribc2, Spmip9, Nme7, Cimip2b, Tekt4, Cfap52, Pierce1, Tekt5, Cimip2c
